# asphyxiating thoracic dystrophy 1

Organism: Homo sapiens
Source: Rat Genome Database disease ontology annotations
Evidence codes: EXP inferred from experiment; IAGP association of genotype and phenotype; ISS sequence or structural similarity

An asphyxiating thoracic dystrophy associated with variation in the region 15q13.

Genes annotated directly (8):
- TTC21B (tetratricopeptide repeat domain 21B): EXP from CTD PMID:21258341; IAGP from ClinVar PMID:17576681; IAGP from ClinVar PMID:18327258; 4 more
- EVC2 (EvC ciliary complex subunit 2): IAGP from ClinVar PMID:17024374
- DYNC2H1 (dynein cytoplasmic 2 heavy chain 1): IAGP from ClinVar PMID:16199547; IAGP from ClinVar PMID:17576681; IAGP from ClinVar PMID:19361615; 10 more
- C2CD3 (C2 domain containing 3 centriole elongation regulator): IAGP from ClinVar PMID:25741868
- NEK1 (NIMA related kinase 1): IAGP from ClinVar PMID:25741868
- IFT140 (intraflagellar transport 140): ISS from MouseDO
- DYNC2LI1 (dynein cytoplasmic 2 light intermediate chain 1): IAGP from ClinVar PMID:26077881
- IFT172 (intraflagellar transport 172): IAGP from ClinVar PMID:25741868

Identifier: DOID:0110085
Synonyms: asphyxiating thoracic chondrodystrophy; asphyxiating thoracic dysplasia; ATD1; chondroectodermal dysplasia-like syndrome; infantile thoracic dystrophy; short-rib thoracic dysplasia 1 with or without polydactyly
Parent terms: is a asphyxiating thoracic dystrophy; is a autosomal recessive disease; is a Ellis-Van Creveld syndrome
